ZNF205 (zinc finger protein 205)
Homo sapiens, ChEA3 tissue library, urinary

Content: genes co-expressed with the factor in samples of this tissue

Co-expressed genes (300):
GFER PRPF31 THAP3 WDR24 NEURL4 CCNQ RNF166 AK1 ARL6IP4 GPS2 SPNS1 E2F4 RITA1 MBLAC1 DEF8 ZBTB45 ATG101 SRA1 DNAAF19 MYG1 MRPS2 PPP1R9B JMJD8 OGFOD2 STUB1
FAM187A OVCA2 EMC9 TEN1 PPP1R35 NOL12 CBY1 TMEM191A RNF126 FADD SAPCD1 MRPL46 CHMP6 MRPL36 POMT1 RP11-104G3.2 GS1-259H13.13 DUS2 INCA1 RAB1B CYP4F25P NRN1L KDM8 RCN1P2 MTX1
RP11-108M9.5 VPS51 RAB3A AC010547.9 CDIPTOSP DEXI SMIM26 RP11-27I1.4 SMIM10L2B BCL7C C1QTNF9B MDP1 SERGEF THTPA SYNJ2BP-COX16 UCHL3 PELI3 RP11-96L14.7 FAM86FP EEF2KMT RIOX1 C16orf46 MGAT2 AC213203.1 RP11-213G2.1
BTNL10P TUBA8 LBX2 NOS2 MBL1P RP11-23J9.7 WASHC2FP RP11-727A23.1 RP11-81A22.5 ZNF593 NAA60 ST6GALNAC6 ABHD16A AC245100.1 CATSPERZ RP11-795F19.5 AGAP10P PTCHD3P1 ZNF57 OR7E38P ULK4P3 TSTD3P LIAT1 TMEM102 RP11-322E11.6
FAM86EP CH17-13I23.3 ENO4 RP11-195F19.5 MIPEPP3 AC055876.1 RP11-274B21.12 CCL27 RP11-123K3.4 RP11-403F21.4 RP11-763B22.3 RAB40AL RP11-723O4.3 FAM187B2P RP11-193F5.4 RP11-89K11.1 BMS1P12 EOLA2 ANG C14orf180 OR6E1P REP15 SULT1A3 RP11-343C2.9 RP5-937E21.8
NUDT14 ENHO RP11-12A20.13 RPL13AP7 ALX3 AC090958.5 PINK1 H3P4 LARP6 FKBP4 C14orf93 RFPL3S STRIP1 DEFB109D RP11-369J21.13 LA16C-306E5.2 RPS4XP16 KRTAP5-2 RP11-756A22.7 AC018804.6 C6orf47 PFN1P3 ZCCHC18 BMS1P7 SUGT1P1
RP11-392E22.9 BMS1P21 CTD-2285G11.1 SMURF2P1 ST7 MED8 RP11-23J9.6 AC138028.1 RP11-301M17.1 RP11-77K12.5 RP4-614O4.11 AP002884.2 PGBD4P3 RPS10P2 SRP54-AS1 ZNF705EP RP11-475I24.9 VPS9D1 CTXN2 SIGLEC22P IDSP1 XX-FW81066F1.2 TMEM191B LGALS9DP FAM86HP
RP11-505K9.4 TEX21P OR52V1P RP11-214K3.25 VPS11 ZNF174 TRGV3 ARMC5 XXBAC-BPG181B23.6 MRPS31P4 CTD-2313N18.7 AC130709.1 PPP1R2P1 RP11-474N8.9 RP11-119D9.4 RP11-73B2.6 WEE2 RP11-262H14.11 CHRM1 RP11-407P15.1 RP11-508N22.9 RP11-10K17.3 RP11-403I13.9 KCNK4 NPPA
ENPP7P1 ZNRF2P2 AC023908.1 PKD1L3 TRGV1 EEF1DP2 OR5AH1P ADAM21 FAM238A RP11-157L3.6 AC243587.1 HMGN2P5 RP11-119F19.4 TZMP1 CR848007.2 AC093724.2 CYP2G1P NDUFV2P1 GLUD1P2 PHF24 TDH RP11-403P17.5 RP11-551L14.8 RP11-643G16.4 ACOT6
ZBTB45P1 LMO7DN RP11-236F9.2 TBC1D26 RP11-382B18.5 RP11-402G3.5 RP1-302G2.5 RPL23AP53 BRD3OS TMEM265 MICE SPTLC1P1 RP11-586K12.13 RP11-84A14.6 RP11-392E22.5 RP11-266K4.1 TRIM26BP ZNF705A MRPL35P3 RP3-461F17.3 FAM90A1 DCST1 RP4-777O23.3 CCDC192 RP3-511B24.5
RP11-50E11.2 ANTXRLP1 ANKRD62P1 RP5-875O13.6 NUDT7 RP11-885B4.2 RP11-402G3.3 RP11-134G8.6 RCC1L AC016582.2 AC131097.4 RP11-58C22.1 PGA5 ULK4P2 RP11-605P22.1 AC007272.3 GLUD1P6 HNRNPA1P7 RFPL1 RP3-465N24.5 OR2A1 POLDIP2 RP11-204M4.2 CTD-2666L21.1 OR3A3
GCSHP3 AGAP7P ZNF629 VMA12 PARP4P3 TRGV2 TEX12 MED27 ESRRAP2 BAHD1 OR52H2P NUPR2 RPSAP41 ZDHHC4 CHMP4A PCBP2 OR7E47P GLUD1P3 SELENON TPTE2P3 C3orf80 RNASE3 IGHE HMGN2P36 CCDC196
